# Smooth muscle cell, Cardiac neural crest

Organism: Mus musculus
Source: CellMarker 2.0
Tissue: Cardiac neural crest
Condition: normal

Marker genes (2):
- Actg2 (actin, gamma 2, smooth muscle, enteric): experiment (PMID 35108221)
- Tagln (transgelin): experiment (PMID 35108221)

Cell Ontology: CL:0000192
Papers: Prdm6 controls heart development by regulating neural crest cell differentiation and migration. JCI insight 2022 (PMID 35108221)
